linear nevus sebaceous syndrome
Danio rerio, Alliance of Genome Resources disease annotations

A syndrome characterized by sebaceous nevi typically on the face and associated with variable ipsilateral abnormalities of the central nervous system, ocular anomalies, and skeletal defects that has material basis in somatic mosaic mutations in the NRAS, HRAS, or KRAS genes on chromosomes 1p13.2, 11p15.5, or 12p12.1, respectively.

Identifier: DOID:0111530
Synonyms: epidermal nevus syndrome; Feuerstein Mims syndrome; inflammatory linear verrucose epidermal nevus; inflammatory linear verrucous epidermal naevus; Jadassohn nevus phakomatosis; Jadassohn Nevus Sebaceus
Parent terms: is a Neurocutaneous Syndromes; is a Nevus; is a Multiple Abnormalities
Evidence codes: IEA electronic annotation

Associated genes (4):
- hrasb (HRas proto-oncogene, GTPase b): implicated via orthology, IEA based on HRAS (Hsa)
- nras (NRAS proto-oncogene, GTPase): implicated via orthology, IEA based on NRAS (Hsa)
- hrasa (HRas proto-oncogene, GTPase a): implicated via orthology, IEA based on HRAS (Hsa)
- kras (KRas proto-oncogene, GTPase): implicated via orthology, IEA based on KRAS (Hsa)
